ZNF570 (zinc finger protein 570)
Homo sapiens, ChEA3 tissue library, skin

Content: genes co-expressed with the factor in samples of this tissue

Co-expressed genes (300):
MOGAT3, CCNB3P1, LRRC74B, RP1-34L19.1, CNR2, CNDP1, CYP1A2, USHBP1, PLEKHD1, KB-1980E6.2, CRPPA, PDE11A, EFCAB11, RP11-15G8.1, GPR83, FFAR2, CCDC27, MOBP, ZNF716, ZNF99, SLC36A2, IDO2, OR7D2, AC073065.3, TPH1,
MS4A10, ACSL6, GP2, SLC29A4, NPFFR1, RP11-229P13.2, RPLP0P2, ZBTB8B, BCL2L15, NLRP12, HIF3A, MYH7B, CCDC158, XKR4, CCL16, ZNF713, RP11-484L7.1, RP11-680E19.1, PTGES3L, NUGGC, SLC13A5, TMEM191C, RSKR, HCAR1, ZNF969P,
CDH7, NKAP, MAP3K15, BCL2L14, LLNLF-187D8.1, ZNF774, RP1-296G17.3, FRRS1L, TCF23, RP4-701O16.5, CTC-543D15.1, PDE4C, C9orf85, ZYG11A, RP11-617J18.1, PCDHB1, RBM22P2, RP11-44F14.1, HAMP, MEFV, FFAR4, IAPP, CFAP74, SLC5A5, LGI1,
FCRL2, SIGLEC10, PSPN, RP11-354K4.1, Z97634.3, RNFT2, DDX25, ZNF397, TRAPPC2, OLAH, TRIM73, CTB-134H23.3, ZNF527, ANKS4B, RP5-859M6.1, ATP1A4, ZNF554, CYP3A43, ASGR1, SPIRE2, CEACAM22P, AC005176.2, SAG, RP11-44M6.3, BEND2,
SVOP, CATIP, LRRD1, CCDC198, LILRA2, PDZD7, RP11-111M22.2, FCAR, WDR31, ABHD18, TMEM130, ADAM29, KIAA1210, RAD51C, MARCKSL1P2, ZNF70, SPIB, RP11-551L14.4, SPATA21, RP5-1000K24.2, RHBG, CTC-281F24.3, AC016712.1, CATSPERG, SLC3A1,
DRAXIN, MYT1L, AC110926.4, KCNMB1, PGBD4, CTRC, FER1L5, ZNF843, SLC26A4, CTD-2521M24.4, MKRN9P, LRRC2, NCMAP, BTG4P1, PRR19, RP11-1081L13.5, KCNE3, MTND5P22, RP4-655C5.7, IGHVIII-26-1, RP11-726G23.8, USP9YP16, RP11-413N13.1, IGHVII-67-1, CTD-3216D2.4,
IGHVIII-67-3, ELOCP12, ELOCP6, RAB9AP5, AC010518.3, CTD-2057D4.2, RP11-529J17.5, RP11-1437A8.2, RP11-373F14.1, RP11-76H14.5, AC005042.1, AC006499.9, AC008622.1, AC009121.1, AC011380.1, AC012363.1, AC016734.1, AC018902.1, AC022210.1, AC026449.1, AC055866.1, AC063956.1, AC063956.2, AC069499.1, AC073130.2,
AC104581.1, AC105009.1, AL138751.1, AL158839.1, AL162426.1, AL356135.1, AP001888.1, CH17-184J24.2, CH17-184J24.3, CH17-184J24.4, CH17-220P3.1, CH17-220P3.2, CH17-220P3.3, CR759815.1, CR847794.1, CT476828.15, CT476828.7, CT476828.8, GU182339.6, GU182343.5, GU182351.11, GU182354.3, GU182354.5, GU182358.3, IGHD1-1,
IGHD1-14, IGHD1-20, IGHD1-26, IGHD1-7, IGHD1OR15-1A, IGHD1OR15-1B, IGHD2-21, IGHD4-11, IGHD4-17, IGHD4-23, IGHD4-4, IGHD4OR15-4A, IGHD4OR15-4B, IGHD5-12, IGHD5-18, IGHD5-24, IGHD5-5, IGHD5OR15-5A, IGHD5OR15-5B, IGHD6-13, IGHD6-19, IGHD6-25, IGHD6-6, IGHD7-27, IGHV1OR16-2,
IGHVIII-22-2, REXO1L10P, RP1-66C13.2, RP11-145M9.2, RP11-147B8.3, RP11-157B13.10, RP11-23E10.5, RP11-324E6.8, RP11-32B5.4, RP11-483E23.12, RP11-536P16.11, RP6-166C19.17, RP6-166C19.18, RP6-166C19.20, RP6-166C19.23, SPDYE13, TRBD1, TRDD1, TRDD2, TRDD3, USP9YP24, VN1R105P, WI2-1043J20.1, XXBAC-BCX105G6.11, AL049872.1,
RP11-395E19.5, NMTRS-TGA3-1, RP11-468N14.8, REXO1L9P, RP11-586K12.5, RP11-27G13.5, TRIM60P10Y, IGHD3OR15-3A, IGHD3OR15-3B, USP9YP33, DNAJC19P2, ELOCP10, ELOCP34, RP1-81D8.6, AC010518.2, RP11-598G2.1, RP11-5K16.3, GU182352.6, GU182338.2, TSPY16P, AC137675.1, CTB-83J4.3, AC006445.1, IGLVI-42, AC008641.1,
UBDP1, AC017019.1, IGHVIII-67-2, TSPY23P, IGLV3-31, RP11-147B8.2, SLC25A1P2, RP11-536C10.22, RP11-373F14.2, NUP210P2, LL22NC03-102D1.16, RP11-586K12.7, USP9YP35, WI2-2221J1.1, KRT18P53, AC009892.2, RP11-144A16.5, RP4-608O15.4, RP11-475F14.1, RP11-762J3.1, CH17-223I5.10, GU182353.5, AC007967.2, OLA1P2, XXBAC-B33L19.10
